Phenotype: Collagenoma
Species: Homo sapiens
Database: Human Phenotype Ontology gene annotations
Description: A rare hamartomatous malformation characterized by the predominant proliferation of normal collagen fibers and normal, decreased, or increased elastic fibers. Collagenomas may be solitary or multiple, sporadic, acquired or inherited.
Identifier: HP:6000022
Parent terms: is a Connective tissue nevi

Genes with this phenotype in their diseases (2):
- FLCN (folliculin): Birt-Hogg-Dubé syndrome (ORPHA:122, occasional)
- PRDM10 (PR/SET domain 10): Birt-Hogg-Dubé syndrome (ORPHA:122, occasional)
